colon signet ring adenocarcinoma
Homo sapiens, Rat Genome Database disease ontology annotations

Identifier: DOID:3033
Synonyms: colonic signet ring adenocarcinoma
Parent terms: is a colon adenocarcinoma; is a signet ring cell adenocarcinoma
Evidence codes: IEP expression pattern

Genes annotated directly (1):
- RUNX1 (RUNX family transcription factor 1): IEP PMID:29747153
